abnormal protein localization to actin cytoskeleton
Schizosaccharomyces pombe, PomBase single-locus phenotype annotations

A cell phenotype in which the localization of a protein to the actin cytoskeleton is abnormal.

Identifier: FYPO:0007577
Synonyms: abnormal protein localisation to actin cytoskeleton
Parent terms: is a abnormal protein localization

Genes whose perturbation gives this phenotype (1):
- cdc8 (tropomyosin): cdc8-110 (amino_acid_mutation, Not assayed or wild type, microscopy) PMID:11359928
